Organism: Dictyostelium discoideum
Source: Gene Ontology annotations
Aspect: molecular function
Evidence codes: IBA biological aspect of ancestor; IEA electronic annotation

Genes annotated directly: enables, IEA; IBA (11):
- DDB_G0271726 (hypothetical protein)
- DDB_G0286511 (hypothetical protein)
- DDB_G0291199 (hypothetical protein)
- DDB_G0294380 (hypothetical protein)
- pex4 (peroxin 4)
- rad6 (ubiquitin-conjugating enzyme E2)
- ubcB (ubiquitin-conjugating enzyme E2)
- ube2c (ubiquitin-conjugating enzyme E2)
- ube2n (hypothetical protein)
- ube2s (ubiquitin-conjugating enzyme E2 S)
- ube2w (ubiquitin-conjugating enzyme E2W)

Genes annotated directly: enables, IBA (11):
- DDB_G0288381 (hypothetical protein)
- DDB_G0290547 (hypothetical protein)
- DDB_G0274897 (hypothetical protein)
- DDB_G0280347 (ubiquitin-conjugating enzyme E2)
- DDB_G0281369 (hypothetical protein)
- DDB_G0290629 (hypothetical protein)
- DDB_G0281833 (hypothetical protein)
- DDB_G0288345 (hypothetical protein)
- DDB_G0280091 (hypothetical protein)
- DDB_G0278075 (hypothetical protein)
- DDB_G0288697 (hypothetical protein)

GO term: ubiquitin conjugating enzyme activity
Isoenergetic transfer of ubiquitin from one protein to another via the reaction X-ubiquitin + Y = Y-ubiquitin + X, where both the X-ubiquitin and Y-ubiquitin linkages are thioester bonds between the C-terminal glycine of ubiquitin and a sulfhydryl side group of a cysteine residue.
Identifier: GO:0061631
Parent terms: is a ubiquitin-protein transferase activity; is a ubiquitin-like protein conjugating enzyme activity
